Organism: Saccharomyces cerevisiae S288C
Source: Gene Ontology annotations
Aspect: molecular function
Evidence codes: IBA biological aspect of ancestor; IEA electronic annotation; ISS sequence or structural similarity

Genes annotated directly (1):
- COX10: enables, IEA; IBA; ISS PMID:8118433

GO term: protoheme IX farnesyltransferase activity
Catalysis of the reaction: protoheme IX + (2E,6E)-farnesyl diphosphate + H2O = heme O + diphosphate.
Identifier: GO:0008495
Synonyms: haem O synthase activity; heme A:farnesyltransferase activity; heme O synthase activity; protohaem IX farnesyltransferase activity
Parent terms: is a prenyltransferase activity
